Set: Hermansky-Pudlak syndrome
Species: Homo sapiens
Database: Enrichr library Rare Diseases AutoRIF ARCHS4 Predictions
Set type: genes associated with a disease
Resource: https://amp.pharm.mssm.edu/geneshot/

Genes (200):
TLR4, SLC15A3, CMKLR1, UNC93B1, DAB2, GRINA, CEBPB, AMPD3, IGF2R, NUCB1, GBA1, TLN1, RELB, TNS3, RAB7B, CSF1R, PLAUR, TGOLN2, SDF4, MAPKAPK2, APH1A, CXCL16, SIGLEC9, RNF19B, MITF,
FERMT3, ZC3H12A, OAZ1, GPR137B, EFHD2, GNAI2, AP5B1, RAB32, LITAF, HLA-A, LGALS9, SRXN1, NFKB2, ITGAM, ARHGEF11, SIGLEC1, EHD4, GM2A, RHOG, ABCD1, FLVCR2, TRIM25, TOM1, MAP2K3, ICAM1,
EMILIN2, TLR2, CAPZB, ELF4, TPP1, GSTO1, SIRPA, SQSTM1, GRN, STK40, MSN, NPC2, FCGRT, MOB3C, FURIN, SPI1, LAP3, ACSL1, RAPGEF1, PPP1R18, LYN, MAN2B1, ITGAX, IKBKG, TMBIM1,
PFKFB3, ARPC4, FLII, ARHGEF2, CYP27A1, TBC1D2B, FPR3, MYO9B, CCR1, TICAM1, GAA, HCK, ARHGAP31, EHBP1L1, GAK, STAT6, OGFR, CD63, LAMP1, ANO6, MGAT1, EHD1, IL13RA1, ZDHHC5, SPHK1,
TNFAIP2, CLCN7, SLC43A2, USP12, IFI30, CD4, CTSZ, WDR81, CTSS, VSIG4, STX11, TYMP, ASAH1, OSCAR, IFNGR2, TMEM127, CTSH, FCER1G, NAGLU, STOM, CTSB, LILRB4, LILRB2, CTSL, TNFRSF14,
DRAM1, C1QC, NINJ1, ISY1-RAB43, NCOA4, BCL3, LRP10, FTL, CYBB, LHFPL2, CHMP4B, PACSIN2, GPNMB, VASP, OGFRL1, RPS6KA1, CHST11, LAPTM5, UAP1L1, ANXA11, PTPN1, RHOA, CD163, GNS, TNIP1,
PICALM, PRKCD, SCPEP1, PLEKHO2, MSC, HS1BP3, CD14, PTPRJ, RAB7A, ARPC1B, CTSA, PIK3R5, RAB35, ANXA5, TAGLN2, C3AR1, NPL, TCIRG1, TNFRSF1B, CCR5, STXBP2, PILRA, ARAP1, VAC14, SBNO2,
USF2, PIK3AP1, NCF2, PNPLA6, HEXB, GPR84, CD68, CREG1, FTH1, SQOR, ELL, CAPG, WDR1, TFE3, TGFB1, RAB5C, RAB20, ATP6V1B2, PSAP, ACP5, CCRL2, CTSD, PLEKHM2, SPSB1, RNH1
